microRNA set: AUGUAUG
Species: Gallus gallus
Database: miEAA, miRBase Seed family mature

microRNAs (1):
- gga-miR-6516-3p
